# GO0071636 positive regulation of transforming growth factor beta production

Organism: Mus musculus
Source: miEAA, miRWalk GO mature

microRNAs (2):
- mmu-miR-101a-3p
- mmu-miR-199a-3p
